negative regulation of pronephric nephron tubule development
Xenopus laevis, Gene Ontology annotations

Any process that stops, prevents or reduces the frequency, rate or extent of pronephric nephron tubule development.

Identifier: GO:1900207
Synonyms: down regulation of pronephric nephron tubule development; down-regulation of pronephric nephron tubule development; downregulation of pronephric nephron tubule development
Parent terms: is a negative regulation of developmental process; is a regulation of pronephric nephron tubule development
Regulates: negatively regulates pronephric nephron tubule development
Aspect: biological process
Evidence codes: IMP mutant phenotype

Genes annotated directly (1):
- wt1.S (WT1 transcription factor S homeolog): acts upstream of or within, IMP PMID:9758706
